Marden-Walker syndrome
Homo sapiens, GenCC gene-disease validity submissions

Identifier: MONDO:0009564

Genes (1):
- PIEZO2 (piezo type mechanosensitive ion channel component 2): moderate (autosomal dominant, Ambry Genetics); moderate (autosomal recessive, Genomics England PanelApp); supportive (autosomal recessive, Orphanet) PMID:24726473
